# isolated microphthalmia 5

Organism: Xenopus tropicalis
Source: Alliance of Genome Resources disease annotations
Evidence codes: IEA electronic annotation

An isolated microphthalmia characterized by autosomal recessive inheritance of posterior microphthalmia, hypermetropia, night blindness, decreased visual acuity, reduced macular reflex, scleral thickening, impared rod and cone responses on ERG, foveoschisis and in some patients retinal pigment epithelium atrophy, arteriolar attenuation, angle-closure glaucoma and optic disc drusen that has material basis in homozygous or compound heterozygous mutation in the MFRP gene on chromosome 11q23.

Associated genes (1):
- mfrp (membrane frizzled-related protein): implicated via orthology, IEA based on MFRP (Hsa)

Identifier: DOID:0060837
Synonyms: MCOP5; microphthalmia-retinitis pigmentosa-foveoschisis-optic disc drusen syndrome; posterior microphthalmia with retinitis pigmentosa, foveoschisis and optic disc drusen
Parent terms: is a autosomal recessive disease; is a isolated microphthalmia; is a retinitis pigmentosa; is a optic disk drusen
